# ABpra

Organism: Caenorhabditis elegans
Source: WormBase anatomy annotations

embryonic cell

Genes expressed here (18):
- ceh-13 (Homeobox protein ceh-13): WBPaper00005094
- cnd-1 (Neurogenic differentiation factor 1): uncertain, WBPaper00004409
- glp-1 (glp-1/Notch intracellular domain): WBPaper00001941
- hcp-3 (Histone H3-like centromeric protein hcp-3): uncertain, WBPaper00005281
- inx-3 (Innexin-3): WBPaper00005835
- mes-3 (Polycomb protein mes-3): WBPaper00005019
- mom-2 (Protein mom-2): WBPaper00050597
- mrg-1 (Mortality factor related protein 1): WBPaper00028985
- ngn-1 (Helix-loop-helix protein ngn-1): WBPaper00059537
- nhr-2 (Nuclear hormone receptor family member nhr-2): WBPaper00002779
- plp-1 (Transcriptional activator plp-1): WBPaper00032400
- scc-1 (Sister chromatid cohesion protein 1): WBPaper00005937
- sdz-33 (F-box associated domain-containing protein sdz-33): WBPaper00024645
- sdz-36 (SKN-1 Dependent Zygotic transcript): WBPaper00024645
- sdz-4 (F-box domain-containing protein): WBPaper00024645
- sun-1 (Sun domain-containing protein 1): WBPaper00006526
- ten-1 (EGF-like domain-containing protein;Teneurin-1;Tox-GHH domain-containing protein): WBPaper00025239
- wee-1.1 (Membrane-associated tyrosine- and threonine-specific cdc2-inhibitory kinase wee-1.1): WBPaper00003510; WBPaper00045713

Genes expressed here: WBPaper00025235 (5):
hlh-25, hlh-26, hlh-27, hlh-29, ref-1

Identifier: WBbt:0006581
Parent terms: is a embryonic cell
